germ cell development
Danio rerio, ZFIN single-gene phenotypes, by affected structure or process

The process whose specific outcome is the progression of an immature germ cell over time, from its formation to the mature structure (gamete). A germ cell is any reproductive cell in a multicellular organism.

Identifier: GO:0007281
Synonyms: germ-cell development
Parent terms: is a developmental process involved in reproduction; is a cellular process involved in reproduction in multicellular organism; is a cell development; part of gamete generation
Child terms with annotated genes: spermatid development (1); germ-line cyst formation (1); oogenesis (26); oocyte development (20)
Aspect: biological process

Genes whose perturbation gives this phenotype (4):
- bmpr1bb (bone morphogenetic protein receptor type 1Bb): (disrupted) bmpr1bb<sw40/sw40> ZDB-PUB-110727-1
- ddx4 (DEAD-box helicase 4): (arrested) ddx4<sa6158/sa6158>; uc1Tg ZDB-PUB-140927-6
- kif5ba (kinesin family member 5B, a): (decreased process quality) kif5ba<ae11/ae11> (AB) ZDB-PUB-150809-7; (decreased process quality) kif5ba<ae11/+>; kif5ba<ae12/+> (AB) ZDB-PUB-150809-7; (decreased process quality) kif5ba<ae12/ae12> (AB) ZDB-PUB-150809-7
- nanos3 (nanos homolog 3): (disrupted) WT + MO1-nanos3 ZDB-PUB-011109-1

Further genes annotated to more specific terms (26):
macf1a bmp15 kdm2aa zar1 inha wwtr1 pgrmc1 smad2 polg amh pgrmc2 gsdf cyp17a2 unm_t30369 lepr henmt1 buc ythdc2 cyp11a1.2 unm_t30470 lhb larp6a star dazl birc5b
ybx1
